Organism: Homo sapiens
Source: Enrichr library Jensen COMPARTMENTS
Set type: proteins located in a subcellular compartment
Resource: http://compartments.jensenlab.org/

Genes (52):
- ABLIM1 (actin binding LIM protein 1)
- ABLIM3 (actin binding LIM protein family member 3)
- ACTA1 (actin alpha 1, skeletal muscle)
- ACTN1 (actinin alpha 1)
- ACTN4 (actinin alpha 4)
- AMOT (angiomotin)
- CNN2 (calponin 2)
- CORO1B (coronin 1B)
- CRYAB (crystallin alpha B)
- CYBA (cytochrome b-245 alpha chain)
- DAAM1 (dishevelled associated activator of morphogenesis 1)
- FBLIM1 (filamin binding LIM protein 1)
- FERMT2 (FERM domain containing kindlin 2)
- FHL3 (four and a half LIM domains 3)
- FLNB (filamin B)
- FSCN1 (fascin actin-bundling protein 1)
- ILK (integrin linked kinase)
- LCP1 (lymphocyte cytosolic protein 1)
- LIMA1 (LIM domain and actin binding 1)
- MICALL2 (MICAL like 2)
- MST1R (macrophage stimulating 1 receptor)
- MYH10 (myosin heavy chain 10)
- MYH14 (myosin heavy chain 14)
- MYH6 (myosin heavy chain 6)
- MYH7 (myosin heavy chain 7)
- MYH9 (myosin heavy chain 9)
- MYL12B (myosin light chain 12B)
- MYL9 (myosin light chain 9)
- MYLK (myosin light chain kinase)
- NEBL (nebulette)
- NOX4 (NADPH oxidase 4)
- PDLIM7 (PDZ and LIM domain 7)
- PGM5 (phosphoglucomutase 5)
- PLS1 (plastin 1)
- PLS3 (plastin 3)
- PTK2 (protein tyrosine kinase 2)
- PXN (paxillin)
- RFLNA (refilin A)
- RFLNB (refilin B)
- SEPTIN11 (septin 11)
- SEPTIN12 (septin 12)
- SEPTIN7 (septin 7)
- SEPTIN9 (septin 9)
- SHROOM4 (shroom family member 4)
- SIPA1L3 (signal induced proliferation associated 1 like 3)
- SORBS1 (sorbin and SH3 domain containing 1)
- TPM1 (tropomyosin 1)
- TPM3 (tropomyosin 3)
- TPM4 (tropomyosin 4)
- VANGL2 (VANGL planar cell polarity protein 2)
- VIL1 (villin 1)
- ZYX (zyxin)

Gene set: Actin filament bundle
